# abnormal femur neck morphology

Organism: Mus musculus
Source: Mouse Genome Informatics, Mammalian Phenotype annotations of single-gene genotypes

any structural anomaly of the flattened pyramidal process of bone, connecting the femoral head with the femoral shaft, and forming with the latter a wide angle opening medialward

Genes whose perturbation gives this phenotype (1):
- Hspg2 (perlecan (heparan sulfate proteoglycan 2)): Hspg2<tm1Rdgr>/Hspg2<tm1Rdgr> PMID:17213231

Further genes annotated to more specific terms (3):
Acvr1, Col10a1, Tnfrsf11b

Identifier: MP:0030789
Synonyms: abnormal collum femoris morphology; abnormal femoral neck morphology; abnormal neck of thigh bone
Parent terms: is a abnormal femur morphology
Child terms with annotated genes: coxa vara (1); short femur neck (3); broad femur neck (1)
